B.p
Caenorhabditis elegans, WormBase anatomy annotations

cell, posterior daughter of B cell in male

Identifier: WBbt:0006986
Parent terms: is a post-embryonic cell

Genes expressed here (5):
- egl-5 (Homeobox protein egl-5): WBPaper00003426
- lin-17 (Frizzled-4): WBPaper00002543; WBPaper00027345
- lin-29 (C2H2-type domain-containing protein;Zinc finger transcription factor lin-29): WBPaper00003403
- mab-9 (T-box protein 12): WBPaper00003958
- mig-5 (Segment polarity protein dishevelled homolog mig-5): WBPaper00027345
